Phenotype: abnormal blood flow velocity
Species: Mus musculus
Database: Mouse Genome Informatics, Mammalian Phenotype annotations of single-gene genotypes
Description: any anomaly in the rate of flow of the blood through vessels
Identifier: MP:0000233
Parent terms: is a abnormal blood circulation
Child terms with annotated genes: abnormal coronary flow rate (7); abnormal renal plasma flow rate (9); abnormal brain blood flow rate (3)

Genes whose perturbation gives this phenotype (17):
- Acta2 (actin alpha 2, smooth muscle, aorta): Acta2<tm1Rjs>/Acta2<tm1Rjs> PMID:11053242
- Apoe (apolipoprotein E): Apoe<tm1Unc>/Apoe<tm1Unc> PMID:11045969
- Cdk13 (cyclin dependent kinase 13): Cdk13<tm1a(EUCOMM)Hmgu>/Cdk13<tm1a(EUCOMM)Hmgu> PMID:31440507
- Cited2 (Cbp/p300-interacting transactivator, with Glu/Asp-rich carboxy-terminal domain, 2): Cited2<tm1Ycy>/Cited2<tm1Ycy> PMID:12149478
- Dcbld2 (discoidin, CUB and LCCL domain containing 2): Dcbld2<tm1.1Mhms>/Dcbld2<tm1.1Mhms> PMID:24177422
- Entpd1 (ectonucleoside triphosphate diphosphohydrolase 1): Entpd1<tm1Rdr>/Entpd1<tm1Rdr> PMID:10470077
- Erbb4 (erb-b2 receptor tyrosine kinase 4): Erbb4<tm1Grl>/Erbb4<tm1Grl> PMID:7477376
- Hdp1: Hdp1<Jrt>/Hdp1<+>
- Klf3 (Kruppel-like transcription factor 3 (basic)): Klf3<m1Cmhd>/Klf3<+> PMID:23874215; Klf3<Gt(CH0516)Wtsi>/Klf3<Gt(CH0516)Wtsi> PMID:23874215
- Lox (lysyl oxidase): Lox<tm1Soin>/Lox<tm1Soin> PMID:12417550
- Mus81 (MUS81 structure-specific endonuclease subunit): Mus81<tm1Esse>/Mus81<tm1Esse> PMID:17293478
- Nos3 (nitric oxide synthase 3, endothelial cell): Nos3<tm1Plh>/Nos3<tm1Plh> PMID:9201025
- Npas2 (neuronal PAS domain protein 2): Npas2<tm1Slm>/Npas2<tm1Slm> PMID:18413500
- Ptgs1 (prostaglandin-endoperoxide synthase 1): Ptgs1<tm1Unc>/Ptgs1<tm1Unc> PMID:15883230
- Spp1 (secreted phosphoprotein 1): Spp1<tm1Blh>/Spp1<tm1Blh> PMID:12714436
- Txnrd2 (thioredoxin reductase 2): Txnrd2<tm1.1Marc>/Txnrd2<tm1.1Marc> PMID:15485910
- Vgll4 (vestigial like family member 4): Vgll4<tm1b(EUCOMM)Hmgu>/Vgll4<tm1b(EUCOMM)Hmgu> PMID:30789911

Further genes annotated to more specific terms (15):
- Adora3 (adenosine A3 receptor)
- Agt (angiotensinogen)
- Agtr2 (angiotensin II receptor, type 2)
- Col2a1 (collagen, type II, alpha 1)
- Cybb (cytochrome b-245, beta polypeptide)
- Mas1 (MAS1 proto-oncogene, G protein-coupled receptor)
- Mb (myoglobin)
- Nos1 (nitric oxide synthase 1, neuronal)
- Nt5e (5' nucleotidase, ecto)
- Ptger3 (prostaglandin E receptor 3 (subtype EP3))
- Rgs4 (regulator of G-protein signaling 4)
- Slc14a2 (solute carrier family 14 (urea transporter), member 2)
- Timp4 (tissue inhibitor of metalloproteinase 4)
- Tns1 (tensin 1)
- Trpv1 (transient receptor potential cation channel, subfamily V, member 1)
